Disease: Urinary Bladder Calculi (disorder)
Species: Homo sapiens
Database: DisGeNET, all sources
UMLS: C0005683
Class: Disease or Syndrome

Score 0.3 or more (1):
AHR

Score below 0.1, mostly text-mined (9):
AMBP, ANXA1, BSG, CEACAM5, CEACAM3, CEACAM7, DPEP1, IRF1, PSG2
